# MP_CARDIAC_HYPERTROPHY

Organism: Mus musculus
Source: MSigDB 2026.2.Mm, Mammalian Phenotype Ontology

an increase in size of the cardiac tissue, not due to increased cell number

Members (197):
Pnpla2, Abca1, Robo1, Dnaaf4, Lamp2, Synm, Hspb8, Adora2a, Nppa, Nfatc1, Nox4, Tal1, Klf5, Fxyd1, Spta1, Lep, Cryab, Hbegf, Adm, Ecsit, Dsc2, Hmga1, Ap2b1, Lrrc10, Ace2,
Cybb, Adamts6, Ptpn11, Eln, Atp13a3, Nos1, Sirt7, Kcnj8, Gaa, Vgll4, Hadha, Mrps34, Trim55, Bicral, Klf3, Itgb3, Amn, Nos3, Ndst1, Vegfb, Corin, Myh6, Mus81, Sod3, Sirt1,
Mtus1, Cmtm3, Plat, Vip, Fabp3, Trappc10, Adipoq, Atpaf1, Lox, Casq2, Cd36, Abcc9, Xirp1, Gja1, Klf15, Pfkm, Hey2, Cnot3, Cav1, Mybpc3, Clxn, Zfp418, Npr1, Ank1, Pdgfa,
Fbxw5, Mapk7, Ncf1, Esr2, Arb2a, Mapk1, Smtn, Vav2, Dsg2, Inpp5f, Bmp4, Ckmt2, Mir503hg, Lrrc25, Dnah11, Ier3, Rreb1, Asxl3, Csrp3, Slit3, Hras, Lama4, Mapk3, Lmna, Lztr1,
Dnah5, Vdr, Vav3, Atp2a2, Cacna1c, Kcnq1, Nfatc4, Taco1, Xirp2, Tnnc1, Tcap, Hdac5, Col1a1, Sos1, Tbc1d25, Nek6, Egfr, Slc2a4, Pcdha9, Erp44, Smarcad1, Myh10, Gpld1, Morf4l1, Slc25a4,
Ptger1, Ptcd1, Cav3, Grk5, Thbs4, Aifm1, Erg, Mb, Fhl2, Acan, Rassf1, Ins2, Des, Pkd1, Chrd, Chga, Fkbp1b, Slc22a5, Gla, Sema3a, Dmd, Hoxa1, Gucy1a1, Phc1, Slc4a1,
Slc8a1, 3425401B19Rik, Terc, Prkag2, Ntf3, Hdac9, Raf1, Chd7, Lepr, Slc7a7, Apoe, Irx4, Sptb, Ryr2, Scnn1b, Trim63, Dusp14, Ctsl, Sod2, Hprt1, Slc6a4, Aplnr, Ccdc134, Ada, Timp3,
Gucy2c, Alpk3, Fbn1, Pla2g4a, Myzap, Fnip1, Trim54, Adam19, Myoz2, Fubp1, Aldh2, Mylk3, Adamtsl2, Cdk5rap1, Lrp2, Ttn, Pepd, Trp53, Platr4, Ltbp4, Foxj1, Hopx

Exact source: MP:0001625
